# rhodopsin mediated signaling pathway (GO:0016056)

Organism: Drosophila melanogaster
Source: FlyEnrichr library GO Biological Process 2018
Set type: genes annotated to a Gene Ontology biological process

Genes (13):
Arr2, Cam, Galphaq, Gbeta76C, Gycalpha99B, inaC, ninaC, ninaE, norpA, rdgA, rdgB, Rh7, trp
